NR3C1 (nuclear receptor subfamily 3 group C member 1) (part 2 of 5)
Homo sapiens, TFLink, small- and large-scale evidence

Targets, continued:
CTSB, CTSC, CTSD, CTSE, CTSF, CTSH, CTSK, CTSL, CTSO, CTSS, CTSV, CTSZ, CTTN, CTTNBP2, CTTNBP2NL, CTU1, CTU2, CTXN2, CTXND2, CUEDC1, CUEDC2, CUL1, CUL2, CUL3, CUL4A,
CUL4B, CUL5, CUL7, CUL9, CUTA, CUTC, CUX1, CUZD1, CWC15, CWC22, CWC25, CWC27, CWF19L1, CWF19L2, CWH43, CX3CL1, CXADR, CXCL1, CXCL10, CXCL11, CXCL12, CXCL13, CXCL16, CXCL17, CXCL2,
CXCL3, CXCL5, CXCL8, CXCL9, CXCR3, CXCR4, CXCR6, CXorf38, CXorf58, CXXC1, CXXC4, CXXC5, CYB561, CYB561A3, CYB561D1, CYB561D2, CYB5A, CYB5B, CYB5D1, CYB5D2, CYB5R2, CYB5R3, CYB5R4, CYB5R5, CYBA,
CYBC1, CYBRD1, CYC1, CYCS, CYFIP1, CYFIP2, CYGB, CYLD, CYP11A1, CYP11B1, CYP11B2, CYP17A1, CYP19A1, CYP1A1, CYP1B1, CYP20A1, CYP21A2, CYP24A1, CYP26A1, CYP26B1, CYP27A1, CYP27B1, CYP2A6, CYP2A7, CYP2B6,
CYP2C8, CYP2C9, CYP2E1, CYP2F1, CYP2J2, CYP2R1, CYP2S1, CYP2U1, CYP2W1, CYP39A1, CYP3A43, CYP3A5, CYP46A1, CYP4A11, CYP4B1, CYP4F11, CYP4F12, CYP4F3, CYP4F8, CYP4V2, CYP4X1, CYP4Z1, CYP51A1, CYP7B1, CYP8B1,
CYREN, CYRIA, CYRIB, CYS1, CYSLTR1, CYSLTR2, CYSRT1, CYSTM1, CYTH1, CYTH2, CYTH3, CYTH4, CYTIP, CZIB, D2HGDH, DAAM1, DAAM2, DAB1, DAB2, DAB2IP, DACH1, DACH2, DACT1, DACT2, DACT3,
DAD1, DAG1, DAGLA, DAGLB, DALRD3, DAND5, DAO, DAOA, DAP, DAP3, DAPK1, DAPK2, DAPK3, DAPL1, DAPP1, DARS1, DARS2, DAW1, DAXX, DAZAP1, DAZAP2, DBF4, DBF4B, DBH, DBI,
DBN1, DBNDD1, DBNDD2, DBNL, DBP, DBR1, DBT, DBX2, DCAF1, DCAF10, DCAF11, DCAF12, DCAF12L1, DCAF12L2, DCAF13, DCAF15, DCAF16, DCAF17, DCAF4, DCAF5, DCAF6, DCAF7, DCAF8, DCAKD, DCBLD1,
DCBLD2, DCC, DCDC2, DCDC2B, DCDC2C, DCK, DCLK1, DCLK2, DCLRE1A, DCLRE1B, DCLRE1C, DCN, DCP1A, DCP1B, DCP2, DCPH1, DCPS, DCST2, DCSTAMP, DCT, DCTD, DCTN1, DCTN2, DCTN3, DCTN4,
DCTN5, DCTN6, DCTPP1, DCUN1D1, DCUN1D2, DCUN1D3, DCUN1D4, DCUN1D5, DCXR, DDA1, DDAH1, DDAH2, DDB1, DDB2, DDC, DDHD1, DDHD2, DDI2, DDIAS, DDIT3, DDIT4, DDO, DDOST, DDR1, DDR2,
DDRGK1, DDX1, DDX10, DDX11, DDX17, DDX18, DDX19A, DDX19B, DDX20, DDX21, DDX23, DDX24, DDX25, DDX27, DDX28, DDX31, DDX39A, DDX39B, DDX3X, DDX3Y, DDX4, DDX41, DDX42, DDX46, DDX47,
DDX49, DDX5, DDX50, DDX51, DDX52, DDX54, DDX55, DDX56, DDX59, DDX6, DDX60, DDX60L, DEAF1, DECR1, DECR2, DEDD, DEDD2, DEF6, DEF8, DEFB1, DEFB112, DEFB115, DEFB121, DEFB124, DEFB127,
DEFB132, DEFB134, DEFB135, DEGS1, DEGS2, DEK, DELE1, DELEC1, DEMA1, DENND10, DENND11, DENND1A, DENND1B, DENND1C, DENND2A, DENND2B, DENND2C, DENND2D, DENND3, DENND4A, DENND4B, DENND4C, DENND5A, DENND5B, DENND6A,
DENND6B, DENR, DEPDC1, DEPDC1B, DEPDC4, DEPDC5, DEPDC7, DEPP1, DEPTOR, DERA, DERL1, DERL2, DERL3, DERPC, DES, DESI1, DESI2, DET1, DEUP1, DEXI, DFFA, DFFB, DGAT1, DGAT2, DGAT2L6,
DGCR2, DGCR6L, DGCR8, DGKA, DGKB, DGKD, DGKE, DGKG, DGKH, DGKI, DGKQ, DGKZ, DGLUCY, DGUOK, DHCR24, DHCR7, DHDDS, DHDH, DHFR, DHFR2, DHODH, DHPS, DHRS1, DHRS11, DHRS12,
DHRS13, DHRS2, DHRS3, DHRS4, DHRS4L2, DHRS7, DHRS7B, DHRS9, DHRSX, DHTKD1, DHX15, DHX16, DHX29, DHX30, DHX32, DHX33, DHX34, DHX35, DHX36, DHX37, DHX38, DHX40, DHX57, DHX58, DHX8,
DHX9, DIABLO, DIAPH1, DIAPH2, DIAPH3, DICER1, DIDO1, DIMT1, DIO1, DIO2, DIP2A, DIP2B, DIP2C, DIP2C-AS1, DIPK1A, DIPK1B, DIPK2A, DIPK2B, DIRAS1, DIRAS2, DIRC1, DIS3, DIS3L, DIS3L2, DISC1,
DISP1, DISP2, DISP3, DIXDC1, DKC1, DKFZp434P228, DKK1, DKK2, DKK3, DKKL1, DLAT, DLC1, DLD, DLEU1, DLG1, DLG2, DLG3, DLG4, DLG5, DLGAP1, DLGAP2, DLGAP4, DLGAP5, DLK2, DLL1,
DLL3, DLL4, DLST, DLX1, DLX2, DLX3, DLX4, DLX5, DLX6, DMAC1, DMAC2, DMAC2L, DMAP1, DMBT1, DMBX1, DMC1, DMD, DMGDH, DMKN, DMP1, DMPK, DMRT1, DMRT2, DMRT3, DMRTA1,
DMRTA2, DMRTC2, DMTF1, DMTN, DMWD, DMXL1, DMXL2, DNA2, DNAAF1, DNAAF10, DNAAF11, DNAAF19, DNAAF3, DNAAF4, DNAAF5, DNAAF6, DNAAF8, DNAAF9, DNAH1, DNAH10, DNAH10OS, DNAH11, DNAH12, DNAH14, DNAH17,
DNAH2, DNAH3, DNAH5, DNAH6, DNAH7, DNAH8, DNAI1, DNAI2, DNAI3, DNAI4, DNAI7, DNAJA1, DNAJA2, DNAJA3, DNAJA4, DNAJB1, DNAJB11, DNAJB12, DNAJB13, DNAJB14, DNAJB2, DNAJB4, DNAJB5, DNAJB6, DNAJB9,
DNAJC1, DNAJC10, DNAJC11, DNAJC12, DNAJC13, DNAJC14, DNAJC15, DNAJC16, DNAJC17, DNAJC18, DNAJC19, DNAJC2, DNAJC21, DNAJC22, DNAJC24, DNAJC25, DNAJC25-GNG10, DNAJC27, DNAJC28, DNAJC3, DNAJC30, DNAJC4, DNAJC5, DNAJC5B, DNAJC5G,
DNAJC6, DNAJC7, DNAJC8, DNAJC9, DNAL1, DNAL4, DNASE1, DNASE1L1, DNASE1L2, DNASE1L3, DNASE2, DNASE2B, DND1, DNER, DNHD1, DNLZ, DNM1, DNM1L, DNM2, DNM3, DNMBP, DNMT1, DNMT3A, DNMT3B, DNPEP,
DNPH1, DNTTIP1, DNTTIP2, DOC2A, DOC2B, DOCK1, DOCK10, DOCK11, DOCK2, DOCK3, DOCK4, DOCK5, DOCK6, DOCK7, DOCK8, DOCK9, DOHH, DOK1, DOK3, DOK4, DOK5, DOK6, DOK7, DOLK, DOLPP1,
DONSON, DOP1A, DOP1B, DORIP1, DOT1L, DPAGT1, DPCD, DPEP1, DPEP2, DPF1, DPF2, DPF3, DPH1, DPH2, DPH3, DPH5, DPH6, DPH7, DPM1, DPM2, DPM3, DPP10, DPP3, DPP4, DPP6,
DPP7, DPP8, DPP9, DPPA2, DPT, DPY19L1, DPY19L2, DPY19L3, DPY19L4, DPY30, DPYD, DPYS, DPYSL2, DPYSL3, DPYSL4, DPYSL5, DR1, DRAM1, DRAM2, DRAP1, DRAXIN, DRC1, DRC10, DRC11L, DRC12,
DRC2, DRC3, DRC4, DRC5, DRC7, DRC8, DRC9, DRD1, DRD3, DRD4, DRG1, DRG2, DRICH1, DROSHA, DSC3, DSCAM, DSCAML1, DSCC1, DSCR4, DSCR8, DSE, DSEL, DSG2, DSN1, DSP,
DSPP, DST, DSTN, DSTYK, DTD1, DTD2, DTHD1, DTL, DTNA, DTNB, DTNBP1, DTWD1, DTWD2, DTX3, DTX3L, DTX4, DTYMK, DUOX1, DUS1L, DUS2, DUS3L, DUS4L, DUSP1, DUSP10, DUSP11,
DUSP12, DUSP13B, DUSP14, DUSP15, DUSP16, DUSP18, DUSP19, DUSP2, DUSP22, DUSP23, DUSP26, DUSP28, DUSP3, DUSP4, DUSP5, DUSP6, DUSP7, DUSP8, DUT, DUXB, DVL1, DVL2, DVL3, DXO, DYDC1,
DYM, DYNAP, DYNC1H1, DYNC1I1, DYNC1I2, DYNC1LI1, DYNC1LI2, DYNC2H1, DYNC2I1, DYNC2I2, DYNC2LI1, DYNLL1, DYNLL2, DYNLRB1, DYNLRB2, DYNLT1, DYNLT2, DYNLT2B, DYNLT3, DYNLT4, DYNLT5, DYRK1A, DYRK1B, DYRK2, DYRK3,
DYRK4, DYSF, DZANK1, DZIP1, DZIP1L, DZIP3, E2F1, E2F2, E2F3, E2F4, E2F5, E2F6, E2F7, E2F8, E4F1, EAF1, EAF2, EAPP, EARS2, EBAG9, EBF1, EBF2, EBF3, EBF4, EBI3,
EBLN2, EBNA1BP2, EBP, EBPL, ECD, ECE1, ECE2, ECH1, ECHDC1, ECHDC2, ECHDC3, ECHS1, ECI1, ECI2, ECM1, ECM2, ECPAS, ECSIT, ECT2, EDA, EDA2R, EDAR, EDARADD, EDC3, EDC4,
EDDM13, EDEM1, EDEM2, EDEM3, EDF1, EDIL3, EDN1, EDN2, EDN3, EDNRA, EDRF1, EEA1, EED, EEF1A1, EEF1A2, EEF1AKMT1, EEF1AKMT2, EEF1AKMT3, EEF1AKMT4, EEF1AKMT4-ECE2, EEF1B2, EEF1D, EEF1E1, EEF1E1-BLOC1S5, EEF1G,
EEF2, EEF2K, EEF2KMT, EEFSEC, EEIG1, EEIG2, EEPD1, EFCAB10, EFCAB11, EFCAB12, EFCAB13, EFCAB14, EFCAB3, EFCAB5, EFCAB6, EFCAB7, EFCC1, EFEMP1, EFEMP2, EFHB, EFHC1, EFHC2, EFHD1, EFHD2, EFL1,
EFNA1, EFNA2, EFNA3, EFNA4, EFNA5, EFNB1, EFNB2, EFNB3, EFR3A, EFR3B, EFS, EFTUD2, EGF, EGFL7, EGFL8, EGFLAM, EGFR, EGLN1, EGLN2, EGLN3, EGR1, EGR2, EGR3, EGR4, EHBP1,
EHBP1L1, EHD1, EHD2, EHD3, EHD4, EHF, EHHADH, EHMT1, EHMT2, EI24, EID1, EID2, EID2B, EID3, EIF1, EIF1AD, EIF1AX, EIF1AY, EIF1B, EIF2A, EIF2AK1, EIF2AK2, EIF2AK3, EIF2AK4, EIF2B1,
EIF2B2, EIF2B3, EIF2B4, EIF2B5, EIF2D, EIF2S1, EIF2S2, EIF2S3, EIF3A, EIF3B, EIF3D, EIF3E, EIF3F, EIF3G, EIF3H, EIF3I, EIF3J, EIF3K, EIF3L, EIF3M, EIF4A1, EIF4A2, EIF4A3, EIF4B, EIF4E,
EIF4E1B, EIF4E2, EIF4E3, EIF4EBP1, EIF4EBP2, EIF4EBP3, EIF4ENIF1, EIF4G1, EIF4G2, EIF4G3, EIF4H, EIF5, EIF5A, EIF5A2, EIF5B, EIF6, EIPR1, ELAC1, ELAC2, ELANE, ELAPOR1, ELAPOR2, ELAVL1, ELAVL2, ELAVL3,
ELF1, ELF2, ELF3, ELF4, ELF5, ELFN2, ELK1, ELK3, ELK4, ELL, ELL2, ELL3, ELMO1, ELMO2, ELMO3, ELMOD1, ELMOD2, ELMOD3, ELN, ELOA, ELOB, ELOC, ELOF1, ELOVL1, ELOVL2,
ELOVL3, ELOVL4, ELOVL5, ELOVL6, ELOVL7, ELP1, ELP2, ELP3, ELP4, ELP5, ELP6, ELSPBP1, EMB, EMC1, EMC10, EMC2, EMC3, EMC4, EMC6, EMC7, EMC8, EMC9, EMD, EME1, EME2,
EMG1, EMID1, EMILIN1, EMILIN2, EML1, EML2, EML3, EML4, EML5, EML6, EMP1, EMP2, EMP3, EMSY, EMX1, EMX2, EN2, ENAH, ENAM, ENC1, ENDOD1, ENDOG, ENDOU, ENDOV, ENG,
ENGASE, ENHO, ENKD1, ENKUR, ENO1, ENO2, ENO3, ENO4, ENOPH1, ENOSF1, ENOX1, ENOX2, ENPP1, ENPP2, ENPP3, ENPP4, ENPP5, ENSA, ENTPD1, ENTPD2, ENTPD3, ENTPD4, ENTPD5, ENTPD6, ENTPD7,
ENTPD8, ENTR1, ENTREP1, ENTREP2, ENTREP3, ENY2, EOGT, EOLA1, EOLA2, EOMES, EP300, EP400, EP400P1, EPAS1, EPB41, EPB41L1, EPB41L2, EPB41L3, EPB41L4A, EPB41L4B, EPB41L5, EPB42, EPC1, EPC2, EPCAM,
EPCIP, EPDR1, EPG5, EPGN, EPHA1, EPHA10, EPHA2, EPHA3, EPHA4, EPHA5, EPHA6, EPHA7, EPHA8, EPHB1, EPHB2, EPHB3, EPHB4, EPHB6, EPHX1, EPHX2, EPHX3, EPHX4, EPM2A, EPM2AIP1, EPN1,
EPN2, EPN3, EPO, EPOP, EPOR, EPPIN, EPPK1, EPRS1, EPS15, EPS15L1, EPS8, EPS8L1, EPS8L2, EPS8L3, EPSTI1, EPYC, ERAL1, ERAP1, ERAP2, ERBB2, ERBB3, ERBB4, ERBIN, ERC1, ERC2,
ERCC1, ERCC2, ERCC3, ERCC4, ERCC5, ERCC6, ERCC6L, ERCC6L2, ERCC8, EREG, ERF, ERFE, ERFL, ERG, ERG28, ERGIC1, ERGIC2, ERGIC3, ERH, ERI1, ERI2, ERI3, ERICH1, ERICH3, ERICH6,
ERLEC1, ERLIN1, ERLIN2, ERLN, ERMAP, ERMARD, ERMN, ERMP1, ERN1, ERO1A, ERO1B, ERP27, ERP29, ERP44, ERRFI1, ERV3-1, ERVFRD-1, ERVK3-1, ERVMER34-1, ERVV-2, ERVW-1, ESAM, ESCO1, ESCO2, ESD,
ESF1, ESM1, ESPL1, ESPN, ESPNL, ESR1, ESR2, ESRP1, ESRP2, ESRRA, ESRRG, ESS2, ESYT1, ESYT2, ESYT3, ETAA1, ETF1, ETFA, ETFB, ETFBKMT, ETFDH, ETFRF1, ETHE1, ETNK1, ETNK2,
ETNPPL, ETS1, ETS2, ETV1, ETV2, ETV3, ETV4, ETV5, ETV6, EVA1A, EVA1B, EVA1C, EVC, EVC2, EVI2A, EVI2B, EVI5, EVI5L, EVL, EVPL, EVPLL, EVX1, EVX2, EWSR1, EXD1,
EXD2, EXD3, EXO1, EXO5, EXOC1, EXOC2, EXOC3, EXOC3L1, EXOC3L2, EXOC3L4, EXOC4, EXOC5, EXOC6, EXOC6B, EXOC7, EXOC8, EXOG, EXOSC1, EXOSC10, EXOSC2, EXOSC3, EXOSC4, EXOSC5, EXOSC6, EXOSC7,
EXOSC8, EXOSC9, EXPH5, EXT1, EXT2, EXTL1, EXTL2, EXTL3, EYA1, EYA2, EYA3, EYA4, EYS, EZH1, EZH2, EZR, F10, F11, F11R, F12, F13A1, F13B, F2, F2R, F2RL1,
F2RL2, F2RL3, F3, F5, F7, F8, FA2H, FAABTP, FAAH, FAAH2, FAAP100, FAAP20, FAAP24, FABP2, FABP3, FABP4, FABP5, FABP6, FABP9, FADD, FADS1, FADS2, FADS3, FAF1, FAF2,
FAH, FAHD1, FAHD2A, FAIM, FAIM2, FAM107A, FAM107B, FAM110A, FAM110B, FAM110C, FAM111A, FAM111B, FAM114A1, FAM114A2, FAM117A, FAM117B, FAM120A, FAM120AOS, FAM120B, FAM120C, FAM124A, FAM124B, FAM131A, FAM131B, FAM131C,
FAM133A, FAM133B, FAM135A, FAM135B, FAM13A, FAM13B, FAM13C, FAM149A, FAM149B1, FAM151A, FAM151B, FAM156A, FAM161A, FAM161B, FAM162A, FAM162B, FAM163A, FAM163B, FAM167A, FAM168A, FAM168B, FAM169A, FAM170A, FAM171A1, FAM171A2,
FAM171B, FAM174A, FAM174B, FAM174C, FAM177A1, FAM177B, FAM178B, FAM180A, FAM180B, FAM181B, FAM182B, FAM184A, FAM184B, FAM185A, FAM186A, FAM186B, FAM187A, FAM187B, FAM193A, FAM193B, FAM194C, FAM199X, FAM204A, FAM209A, FAM20A,
FAM20B, FAM20C, FAM216A, FAM217A, FAM217B, FAM218A, FAM219A, FAM219B, FAM220A, FAM221A, FAM221B, FAM222A, FAM222B, FAM227A, FAM227B, FAM228A, FAM228B, FAM229A, FAM229B, FAM234A, FAM234B, FAM240A, FAM240B, FAM240C, FAM241A,
FAM241B, FAM24B, FAM32A, FAM3A, FAM3B, FAM3C, FAM3D, FAM43A, FAM43B, FAM47E, FAM50A, FAM50B, FAM53A, FAM53B, FAM53C, FAM76A, FAM76B, FAM78A, FAM78B, FAM81A, FAM81B, FAM86B1, FAM86B2, FAM86C1P, FAM89A,
FAM89B, FAM8A1, FAM91A1, FAM9B, FAN1, FANCA, FANCB, FANCC, FANCD2, FANCE, FANCF, FANCG, FANCI, FANCL, FANCM, FANK1, FAP, FAR1, FAR2, FARP1, FARP2, FARS2, FARSA, FARSB, FAS,
FASLG, FASN, FASTK, FASTKD1, FASTKD2, FASTKD3, FASTKD4, FASTKD5, FAT1, FAT2, FAT3, FAT4, FAU, FAXC, FAXDC2, FBF1, FBH1, FBL, FBLIM1, FBLN1, FBLN2, FBLN5, FBLN7, FBN1, FBN2,
FBN3, FBP1, FBRS, FBRSL1, FBXL12, FBXL13, FBXL14, FBXL15, FBXL16, FBXL17, FBXL18, FBXL19, FBXL2, FBXL20, FBXL3, FBXL4, FBXL5, FBXL6, FBXL7, FBXL8, FBXL9P, FBXO10, FBXO11, FBXO15, FBXO16,
FBXO17, FBXO2, FBXO21, FBXO22, FBXO24, FBXO25, FBXO27, FBXO28, FBXO3, FBXO30, FBXO31, FBXO32, FBXO33, FBXO34, FBXO36, FBXO38, FBXO39, FBXO4, FBXO40, FBXO41, FBXO42, FBXO43, FBXO44, FBXO45, FBXO46,
FBXO47, FBXO48, FBXO5, FBXO6, FBXO7, FBXO8, FBXO9, FBXW11, FBXW2, FBXW4, FBXW5, FBXW7, FBXW8, FBXW9, FCAMR, FCAR, FCER1A, FCER2, FCF1, FCGR1BP, FCGR2A, FCGR3A, FCGRT, FCHO1, FCHO2,
FCHSD1, FCHSD2, FCMR, FCN1, FCRL1, FCRL3, FCRL4, FCRL5, FCRL6, FCRLA, FCRLB, FCSK, FDFT1, FDPS, FDX1, FDX2, FDXACB1, FDXR, FECH, FEM1A, FEM1B, FEM1C, FEN1, FER, FER1L6,
FERMT1, FERMT2, FERMT3, FERRY3, FES, FEZ1, FEZ2, FEZF1, FFAR2, FFAR3, FFAR4, FGA, FGB, FGD1, FGD2, FGD3, FGD4, FGD5, FGD6, FGF1, FGF11, FGF12, FGF13, FGF14, FGF18,
FGF19, FGF2, FGF21, FGF22, FGF23, FGF5, FGF7, FGF8, FGF9, FGFBP2, FGFBP3, FGFR1, FGFR1OP2, FGFR2, FGFR3, FGFR4, FGFRL1, FGG, FGGY, FGL1, FGL2, FGR, FH, FHAD1, FHDC1,
FHIP1A, FHIP1B, FHIP2A, FHIP2B, FHIT, FHL1, FHL2, FHL3, FHOD1, FHOD3, FIBCD1, FIBIN, FIBP, FICD, FIG4, FIGLA, FIGN, FIGNL1, FILIP1, FILIP1L, FIMP1, FIP1L1, FIRRM, FIS1, FITM1,
FITM2, FIZ1, FJX1, FKBP10, FKBP11, FKBP14, FKBP15, FKBP1A, FKBP1B, FKBP2, FKBP3, FKBP4, FKBP5, FKBP6, FKBP7, FKBP8, FKBP9, FKBPL, FKRP, FKSG49, FKSG59, FKTN, FLAD1, FLCN, FLI1,
FLII, FLNA, FLNB, FLNC, FLOT1, FLOT2, FLRT1, FLRT2, FLRT3, FLT1, FLT3, FLT3LG, FLT4, FLVCR1, FLVCR2, FLYWCH1, FLYWCH2, FMC1, FMN1, FMN2, FMNL1, FMNL2, FMNL3, FMO1, FMO2,
FMO3, FMO4, FMO5, FMOD, FMR1, FN1, FN3K, FN3KRP, FNBP1, FNBP1L, FNBP4, FNDC1, FNDC11, FNDC3A, FNDC3B, FNDC4, FNDC5, FNDC7, FNDC8, FNIP1, FNIP2, FNTA, FNTB, FOCAD, FOLR1,
FOLR2, FOLR3, FOS, FOSB, FOSL1, FOSL2, FOXA1, FOXA2, FOXA3, FOXB1, FOXB2, FOXC1, FOXC2, FOXD1, FOXD3, FOXE3, FOXF1, FOXF2, FOXG1, FOXH1, FOXI1, FOXI3, FOXJ2, FOXJ3, FOXK1,
FOXK2, FOXL1, FOXL2NB, FOXM1, FOXN2, FOXN3, FOXN4, FOXO1, FOXO3, FOXO4, FOXO6, FOXP1, FOXP2, FOXP4, FOXQ1, FOXRED1, FOXRED2, FOXS1, FPGS, FPGT, FPR1, FPR2, FPR3, FRA10AC1, FRAS1,
FRAT1, FRAT2, FREM1, FREM2, FREM3, FREY1, FRG1, FRK, FRMD1, FRMD3, FRMD4A, FRMD4B, FRMD5, FRMD6, FRMD8, FRMPD1, FRMPD2, FRMPD4, FRRS1, FRS2, FRS3, FRY, FRYL, FSAF1, FSBP,
FSCN1, FSCN2, FSD1, FSD1L, FSD2, FSIP1, FSIP2, FST, FSTL1, FSTL3, FSTL4, FSTL5, FTCDNL1, FTH1, FTL, FTO, FTSJ1, FTSJ3, FUBP1, FUBP3, FUCA1, FUCA2, FUNDC1, FUNDC2, FUOM,
FURIN, FUS, FUT1, FUT3, FUT4, FUT5, FUT6, FUT7, FUT8, FUZ, FXN, FXR1, FXR2, FXYD1, FXYD2, FXYD3, FXYD4, FXYD5, FXYD6, FXYD7, FYB1, FYB2, FYCO1, FYN, FYRD1,
FYTTD1, FZD1, FZD10, FZD2, FZD3, FZD4, FZD5, FZD6, FZD7, FZD8, FZD9, FZR1, G0S2, G2E3, G3BP1, G3BP2, G6PC3, G6PD, GAA, GAB1, GAB2, GAB3, GAB4, GABARAP, GABARAPL1,
GABARAPL2, GABBR1, GABBR2, GABPA, GABPB1, GABPB2, GABRA1, GABRA2, GABRA3, GABRA4, GABRA5, GABRA6, GABRB1, GABRB2, GABRB3, GABRE, GABRG3, GABRP, GABRR1, GABRR3, GAD1, GAD2, GADD45A, GADD45B, GADD45G,
GADD45GIP1, GAK, GAL3ST1, GAL3ST2, GAL3ST4, GALC, GALE, GALK1, GALK2, GALM, GALNS, GALNT1, GALNT10, GALNT11, GALNT12, GALNT13, GALNT14, GALNT15, GALNT16, GALNT17, GALNT18, GALNT2, GALNT3, GALNT4, GALNT5,
GALNT6, GALNT7, GALNT8, GALNT9, GALNTL6, GALP, GALR2, GALT, GAMT, GAN, GANAB, GANC, GAP43, GAPDH, GAPT, GAPVD1, GAR1, GAREM1, GAREM2, GARIN2, GARIN3, GARIN5A, GARIN5B, GARNL3, GARRE1,
GARS1, GART, GAS1, GAS2, GAS2L1, GAS2L2, GAS2L3, GAS6, GAS7, GASK1A, GASK1B, GATA1, GATA2, GATA3, GATA6, GATAD1, GATAD2A, GATAD2B, GATB, GATC, GATD1, GATD3B, GATM, GBA1, GBA2,
GBE1, GBF1, GBP1, GBP2, GBP3, GBP4, GBP5, GBP6, GBX2, GC, GCA, GCAT, GCC1, GCC2, GCDH, GCFC2, GCG, GCGR, GCH1, GCHFR, GCK, GCKR, GCLC, GCLM, GCM2,
GCN1, GCNT1, GCNT2, GCNT3, GCNT4, GCSAM, GCSH, GDA, GDAP1, GDAP1L1, GDAP2, GDE1, GDF10, GDF11, GDF15, GDF2, GDF5, GDF5-AS1, GDF6, GDF7, GDF9, GDI1, GDI2, GDNF, GDPD1,
GDPD4, GDPD5, GDPGP1, GEM, GEMIN2, GEMIN4, GEMIN5, GEMIN6, GEMIN7, GEMIN8, GEN1, GET1, GET3, GET4, GFAP, GFER, GFI1, GFI1B, GFM1, GFM2, GFOD1, GFOD2, GFPT1, GFPT2, GFRA1,
GFRA2, GFUS, GFY, GGA1, GGA2, GGA3, GGACT, GGCT, GGCX, GGH, GGN, GGNBP2, GGPS1, GGT1, GGT5, GGT6, GGT7, GHDC, GHITM, GHR, GHRHR, GHRL, GHSR, GID4, GID8,
GIGYF1, GIGYF2, GIMAP5, GIMAP8, GIN1, GINM1, GINS1, GINS2, GINS3, GINS4, GIPC1, GIPC2, GIPC3, GIPR, GIT1, GIT2, GJA1, GJA3, GJA4, GJB1, GJB2, GJB3, GJC1, GJC2, GK,
GK5, GKAP1, GLA, GLB1, GLB1L, GLB1L2, GLCCI1, GLCE, GLDC, GLDN, GLE1, GLG1, GLI1, GLI2, GLI3, GLI4, GLIPR1, GLIPR1L1, GLIPR1L2, GLIPR2, GLIS1, GLIS2, GLIS3, GLMN, GLMP,
GLO1, GLOD4, GLOD5, GLP2R, GLRA1, GLRA3, GLRB, GLRX, GLRX2, GLRX3, GLRX5, GLS, GLS2, GLT8D1, GLT8D2, GLTP, GLTPD2, GLUD1, GLUD2, GLUL, GLYATL1, GLYATL2, GLYCTK, GLYR1, GM2A,
GMCL1, GMDS, GMEB1, GMEB2, GMFB, GMFG, GMIP, GMNC, GMNN, GMPPA, GMPPB, GMPR, GMPR2, GMPS, GNA11, GNA12, GNA13, GNA15, GNAI1, GNAI2, GNAI3, GNAL, GNAO1, GNAQ, GNAS,
GNAT2, GNAT3, GNAZ, GNB1, GNB1L, GNB2, GNB4, GNB5, GNE, GNG10, GNG11, GNG12, GNG13, GNG14, GNG2, GNG3, GNG4, GNG5, GNG7, GNG8, GNGT1, GNGT2, GNL1, GNL2, GNL3,
GNL3L, GNLY, GNMT, GNPAT, GNPDA1, GNPDA2, GNPNAT1, GNPTAB, GNPTG, GNRH1, GNRHR, GNS, GOLGA1, GOLGA2, GOLGA3, GOLGA4, GOLGA5, GOLGA7, GOLGA7B, GOLGA8A, GOLGA8B, GOLGB1, GOLIM4, GOLM1, GOLM2,
GOLPH3, GOLPH3L, GOLT1A, GOLT1B, GON4L, GON7, GOPC, GORAB, GORASP1, GORASP2, GOSR1, GOSR2, GOT1, GOT1L1, GOT2, GP2, GP9, GPA33, GPAA1, GPALPP1, GPAM, GPANK1, GPAT3, GPAT4, GPATCH1,
GPATCH11, GPATCH2, GPATCH2L, GPATCH3, GPATCH4, GPATCH8, GPBAR1, GPBP1, GPBP1L1, GPC1, GPC2, GPC3, GPC4, GPC5, GPC6, GPCPD1, GPD1, GPD1L, GPD2, GPER1, GPHA2, GPHB5, GPHN, GPHRA, GPHRB,
GPI, GPIHBP1, GPKOW, GPLD1, GPM6A, GPM6B, GPN1, GPN2, GPN3, GPNMB, GPR101, GPR107, GPR108, GPR12, GPR132, GPR135, GPR137, GPR137B, GPR137C, GPR139, GPR141, GPR143, GPR146, GPR148, GPR149,
GPR15, GPR153, GPR155, GPR156, GPR157, GPR158, GPR15LG, GPR160, GPR161, GPR162, GPR171, GPR173, GPR174, GPR176, GPR18, GPR180, GPR183, GPR19, GPR20, GPR21, GPR27, GPR3, GPR34, GPR35, GPR37,
GPR37L1, GPR39, GPR4, GPR45, GPR52, GPR55, GPR61, GPR62, GPR63, GPR75, GPR82, GPR83, GPR85, GPR87, GPRASP3, GPRC5A, GPRC5B, GPRC5C, GPRC5D, GPRC6A, GPRIN1, GPRIN2, GPRIN3, GPS1, GPS2,
GPSM1, GPSM2, GPSM3, GPT, GPT2, GPX1, GPX2, GPX3, GPX4, GPX8, GRAMD1A, GRAMD1B, GRAMD1C, GRAMD2A, GRAMD2B, GRAMD4, GRAP2, GRB10, GRB14, GRB2, GRB7, GREB1, GREB1L, GREM1, GREM2,
GREP1, GRHL1, GRHL2, GRHL3, GRHPR, GRIA1, GRIA2, GRIA3, GRID1, GRID2, GRIFIN, GRIK2, GRIK3, GRIK4, GRIK5, GRIN1, GRIN2A, GRIN2B, GRIN2D, GRIN3A, GRIN3B, GRINA, GRIP1, GRIPAP1, GRK1,
GRK2, GRK3, GRK4, GRK5, GRK6, GRM1, GRM2, GRM4, GRM6, GRM8, GRN, GRP, GRPEL1, GRPEL2, GRSF1, GRTP1, GRWD1, GRXCR1, GRXCR2, GSAP, GSDMA, GSDMC, GSDMD, GSDME, GSE1,
GSG1, GSK3A, GSK3B, GSKIP, GSN, GSPT1, GSPT2, GSR, GSS, GSTA1, GSTA3, GSTA4, GSTA5, GSTCD, GSTK1, GSTM2, GSTM3, GSTM4, GSTO1, GSTO2, GSTP1, GSTZ1, GSX1, GSX2, GTF2A1,
GTF2A1L, GTF2A2, GTF2B, GTF2E1, GTF2E2, GTF2F1, GTF2F2, GTF2H1, GTF2H2C, GTF2H3, GTF2H4, GTF2H5, GTF2I, GTF2IRD1, GTF2IRD2B, GTF3A, GTF3C1, GTF3C2, GTF3C3, GTF3C4, GTF3C5, GTF3C6, GTPBP1, GTPBP10, GTPBP2,
GTPBP3, GTPBP4, GTPBP6, GTPBP8, GTSE1, GTSF1, GTSF1L, GUCA1A, GUCA2A, GUCA2B, GUCD1, GUCY1A1, GUCY1A2, GUCY1B1, GUCY2D, GUF1, GUK1, GULP1, GUSB, GVQW3, GXYLT1, GXYLT2, GYG1, GYG2, GYPA,
GYPB, GYPC, GYPE, GYS1, GZF1, GZMA, GZMK, H1-0, H1-1, H1-10, H1-2, H1-3, H1-4, H1-5, H1-6, H2AC11, H2AC12, H2AC14, H2AC18, H2AC20, H2AC21, H2AC25, H2AC4, H2AC6, H2AC7,
H2AJ, H2AP, H2AX, H2AZ1, H2AZ2, H2BC11, H2BC12, H2BC13, H2BC14, H2BC15, H2BC17, H2BC18, H2BC21, H2BC26, H2BC3, H2BC4, H2BC5, H2BC9, H3-3A, H3C1, H3C15, H4C1, H6PD, HAAO, HABP2,
HABP4, HACD1, HACD2, HACD3, HACD4, HACE1, HACL1, HACL2, HADH, HADHA, HADHB, HAGH, HAGHL, HAL, HAMP, HAND2, HAO2, HAP1, HAPLN1, HAPLN3, HAPSTR1, HARBI1, HARS1, HARS2, HAS1,
HAS2, HAS3, HASPIN, HAT1, HAUS1, HAUS2, HAUS3, HAUS4, HAUS5, HAUS6, HAUS7, HAUS8, HAVCR1, HAVCR2, HAX1, HBA1, HBB, HBEGF, HBG2, HBP1, HBQ1, HBS1L, HCAR2, HCAR3, HCCS,
HCFC1, HCFC1R1, HCFC2, HCK, HCLS1, HCN1, HCN2, HCN3, HCRTR1, HCST, HDAC1, HDAC10, HDAC11, HDAC2, HDAC3, HDAC4, HDAC5, HDAC6, HDAC7, HDAC8, HDAC9, HDDC2, HDDC3, HDGF, HDGFL1,
HDGFL2, HDGFL3, HDHD2, HDHD3, HDHD5, HDIP1, HDLBP, HEATR1, HEATR3, HEATR4, HEATR5A, HEATR5B, HEATR6, HEBP1, HEBP2, HECA, HECTD1, HECTD2, HECTD3, HECTD4, HECW1, HECW2, HEG1, HELB, HELLS,
HELQ, HELZ, HELZ2, HEMGN, HEMK1, HEMK2, HENMT1, HEPACAM2, HEPH, HERC1, HERC3, HERC4, HERC5, HERC6, HERPUD1, HERPUD2, HES1, HES2, HES4, HES5, HES6, HES7, HESX1, HEXA, HEXB,
HEXD, HEXIM1, HEXIM2, HEY1, HEY2, HEYL, HFE, HFM1, HGD, HGF, HGH1, HGS, HGSNAT, HHAT, HHEX, HHIP, HHIPL2, HHLA2, HIBADH, HIBCH, HIC1, HID1, HIF1A, HIF1AN, HIF3A,
HIGD1A, HIGD1C, HIGD2A, HIGD2B, HIKESHI, HILPDA, HINFP, HINT1, HINT2, HINT3, HIP1, HIP1R, HIPK1, HIPK2, HIPK3, HIRA, HIRIP3, HIVEP1, HIVEP2, HIVEP3, HJURP, HJV, HK1, HK2, HKDC1,
HLA-A, HLA-B, HLA-C, HLA-DMA, HLA-DMB, HLA-DPA1, HLA-DPB1, HLA-F, HLA-G, HLCS, HLF, HLTF, HLX, HM13, HMBOX1, HMBS, HMCES, HMCN1, HMCN2, HMG20A, HMG20B, HMGA1, HMGA2, HMGB1, HMGB2,
HMGB3, HMGB4, HMGCL, HMGCLL1, HMGCR, HMGCS1, HMGN1, HMGN2, HMGN3, HMGN4, HMGN5, HMGXB3, HMGXB4, HMHB1, HMMR, HMOX1, HMOX2, HMSD, HMX3, HNF1A, HNF1B, HNF4A, HNF4G, HNMT, HNRNPA0,
HNRNPA1, HNRNPA2B1, HNRNPA3, HNRNPAB, HNRNPC, HNRNPD, HNRNPDL, HNRNPF, HNRNPH1, HNRNPH2, HNRNPH3, HNRNPK, HNRNPL, HNRNPLL, HNRNPM, HNRNPR, HNRNPU, HNRNPUL1, HNRNPUL2, HNRNPUL2-BSCL2, HOATZ, HOGA1, HOMER1, HOMER2, HOMER3,
HOMEZ, HOOK1, HOOK2, HOOK3, HOPX, HORMAD1, HORMAD2, HOXA1, HOXA10, HOXA11, HOXA13, HOXA2, HOXA3, HOXA4, HOXA5, HOXA6, HOXA7, HOXA9, HOXB2, HOXB3, HOXB4, HOXB5, HOXB6, HOXB8, HOXB9,
HOXC10, HOXC13, HOXC4, HOXC5, HOXC6, HOXC8, HOXC9, HOXD1, HOXD10, HOXD11, HOXD12, HOXD3, HOXD8, HP1BP3, HPCA, HPCAL1, HPD, HPDL, HPF1, HPGD, HPGDS, HPN, HPRT1, HPS1, HPS3,
HPS4, HPS5, HPS6, HPSE, HPSE2, HPX, HR, HRAS, HRCT1, HRH1, HRH2, HRK, HROB, HS1BP3, HS2ST1, HS3ST1, HS3ST2, HS3ST3A1, HS3ST3B1, HS3ST4, HS3ST5, HS6ST1, HS6ST2, HS6ST3, HSBP1,
HSBP1L1, HSCB, HSD11B1, HSD11B1L, HSD11B2, HSD17B1, HSD17B10, HSD17B11, HSD17B12, HSD17B14, HSD17B2, HSD17B3, HSD17B4, HSD17B6, HSD17B7, HSD17B8, HSD3B1, HSD3B7, HSDL1, HSDL2, HSF1, HSF2, HSF2BP, HSF4, HSH2D,
HSP90AA1, HSP90AB1, HSP90B1, HSPA12A, HSPA13, HSPA14, HSPA1A, HSPA1B, HSPA1L, HSPA2, HSPA4, HSPA4L, HSPA5, HSPA6, HSPA8, HSPA9, HSPB1, HSPB2, HSPB2-C11orf52, HSPB3, HSPB6, HSPB7, HSPB8, HSPB9, HSPBAP1,
HSPBP1, HSPD1, HSPE1, HSPE1-MOB4, HSPG2, HSPH1, HTATIP2, HTATSF1, HTD2, HTR1B, HTR1D, HTR2A, HTR3A, HTR3D, HTR4, HTR5A, HTR7, HTRA1, HTRA2, HTRA3, HTT, HUNK, HUS1, HUS1B, HUWE1,
HVCN1, HYAL1, HYAL2, HYAL3, HYCC1, HYCC2, HYDIN, HYI, HYKK, HYLS1, HYOU1, HYPK, IAH1, IARS1, IARS2, IBA57, IBTK, ICA1, ICA1L, ICAM1, ICAM2, ICAM4, ICAM5, ICE1, ICE2,
ICMT, ID1, ID2, ID3, ID4, IDE, IDH1, IDH2, IDH3A, IDH3B, IDH3G, IDI1, IDNK, IDO1, IDS, IDUA, IER2, IER3, IER3IP1, IER5, IER5L, IFFO1, IFFO2, IFI16, IFI27,
IFI27L1, IFI27L2, IFI30, IFI35, IFI44, IFI44L, IFI6, IFIH1, IFIT1, IFIT2, IFIT3, IFIT5, IFITM1, IFITM10, IFITM2, IFITM3, IFNA5, IFNAR1, IFNAR2, IFNB1, IFNE, IFNGR1, IFNGR2, IFNK, IFNL4,
IFNLR1, IFRD1, IFRD2, IFT122, IFT140, IFT172, IFT20, IFT22, IFT25, IFT27, IFT38, IFT43, IFT46, IFT52, IFT54, IFT56, IFT57, IFT70A, IFT70B, IFT74, IFT80, IFT81, IFT88, IFTAP, IGBP1,
IGDCC3, IGDCC4, IGF1, IGF1R, IGF2, IGF2BP1, IGF2BP2, IGF2BP3, IGF2R, IGFBP1, IGFBP2, IGFBP3, IGFBP4, IGFBP5, IGFBP6, IGFBP7, IGFBPL1, IGFL4, IGFLR1, IGFN1, IGHA1, IGHA2, IGHD, IGHD3-3, IGHD5-12,
IGHD6-13, IGHD6-19, IGHG2, IGHJ3, IGHJ4, IGHM, IGHMBP2, IGHV1-2, IGHV3-16, IGHV3-21, IGHV3-53, IGHV3-66, IGHV4-30-2, IGHV6-1, IGHV7-81, IGKC, IGKJ3, IGKJ4, IGKJ5, IGKV1-8, IGKV1D-43, IGKV1D-8, IGKV1OR2-108, IGKV2-30, IGKV2D-30,
IGKV2D-40, IGKV3-7, IGLC1, IGLC2, IGLJ1, IGLJ4, IGLJ6, IGLL1, IGLV1-40, IGLV1-44, IGLV1-47, IGLV1-51, IGLV10-54, IGLV11-55, IGLV2-33, IGLV3-10, IGLV3-12, IGLV3-16, IGLV3-19, IGLV3-21, IGLV3-22, IGLV3-25, IGLV3-32, IGLV4-3, IGLV4-69,
IGLV5-37, IGLV5-45, IGLV5-48, IGLV6-57, IGLV7-43, IGLV7-46, IGLV9-49, IGSF10, IGSF11, IGSF23, IGSF3, IGSF5, IGSF6, IGSF8, IGSF9, IGSF9B, IHO1, IK, IKBIP, IKBKB, IKBKE, IKBKG, IKZF1, IKZF2, IKZF3,
IKZF4, IKZF5, IL10, IL10RA, IL10RB, IL11, IL11RA, IL12A, IL12B, IL12RB1, IL12RB2, IL13, IL13RA1, IL13RA2, IL15, IL15RA, IL16, IL17B, IL17D, IL17RA, IL17RB, IL17RC, IL17RD, IL17REL, IL18,
IL18R1, IL18RAP, IL19, IL1B, IL1R1, IL1R2, IL1RAP, IL1RN, IL20, IL20RA, IL20RB, IL21, IL21R, IL22RA1, IL22RA2, IL23A, IL23R, IL24, IL27RA, IL2RB, IL2RG, IL3, IL31RA, IL32, IL33,
IL33R, IL34, IL36A, IL36G, IL36RN, IL38, IL40, IL4I1, IL4R, IL5, IL5RA, IL6, IL6R, IL6ST, IL7, IL7R, ILDR1, ILDR2, ILF2, ILF3, ILK, ILKAP, ILRUN, IMMP1L, IMMP2L,
IMMT, IMP3, IMP4, IMPA1, IMPA2, IMPACT, IMPDH1, IMPDH2, IMPG2, INA, INAFM1, INAFM2, INAVA, INCA1, INCENP, INF2, ING1, ING2, ING3, ING4, ING5, INHA, INHBA, INHBB, INHBE,
INIP, INKA1, INKA2, INMT, INMT-MINDY4, INO80, INO80B, INO80B-WBP1, INO80C, INO80D, INO80E, INPP1, INPP4A, INPP4B, INPP5A, INPP5B, INPP5D, INPP5E, INPP5F, INPP5J, INPP5K, INPPL1, INSC, INSIG1, INSIG2,
INSL4, INSL5, INSL6, INSM1, INSM2, INSR, INSRR, INSYN1, INSYN2A, INSYN2B, INTS1, INTS10, INTS11, INTS12, INTS13, INTS14, INTS15, INTS2, INTS3, INTS4, INTS5, INTS6, INTS6L, INTS7, INTS8,
INTS9, INTU, INVS, IP6K1, IP6K2, IP6K3, IPCEF1, IPMK, IPO11, IPO13, IPO4, IPO5, IPO7, IPO8, IPO9, IPPK, IQANK1, IQCB1, IQCC, IQCE, IQCH, IQCJ, IQCK, IQCM, IQCN,
IQGAP1, IQGAP2, IQGAP3, IQSEC1, IQSEC2, IQSEC3, IQUB, IRAG1, IRAG2, IRAK1, IRAK1BP1, IRAK2, IRAK3, IRAK4, IREB2, IRF1, IRF2, IRF2BP1, IRF2BP2, IRF2BPL, IRF3, IRF4, IRF5, IRF6, IRF7
